Phenotype: abnormal development of mouth
Species: Xenopus laevis
Database: Xenbase phenotype annotations
Description: An abnormal development of the mouth.
Identifier: XPO:0132219

Genes whose perturbation gives this phenotype (2):
- dsp.L (desmoplakin L homeolog): morpholino injection PMID:30935896
- dsp.S (desmoplakin S homeolog): morpholino injection PMID:30935896
